Phenotype: abnormal meiotic spindle assembly
Species: Schizosaccharomyces pombe
Database: PomBase single-locus phenotype annotations
Description: A cellular process phenotype in which assembly of the meiotic spindle is abnormal.
Identifier: FYPO:0000737
Synonyms: abnormal spindle assembly involved in meiosis
Parent terms: is a abnormal meiosis; is a abnormal spindle assembly
Child terms with annotated genes: abnormal spindle assembly during meiosis II (1)

Genes whose perturbation gives this phenotype (4):
- bqt1 (bouquet formation protein Bqt1): bqt1delta (deletion, microscopy) PMID:17632059
- meu14 (sporulation specific PIL domain protein Meu14): meu14delta (deletion, microscopy) PMID:12759375
- rap1 (telomere-binding protein Rap1): rap1-DD337AA (amino_acid_mutation, Not assayed or wild type, microscopy) PMID:26058898
- taz1 (telomere length regulator): taz1-uv3 (amino_acid_mutation, Not assayed or wild type, microscopy) PMID:17632059
